# NANOGNB (NANOG neighbor homeobox)

Organism: Homo sapiens
Source: ChEA3 tissue library, lymphatic
Content: genes co-expressed with the factor in samples of this tissue

Co-expressed genes (300):
TERB2 UNGP1 RP11-34P1.1 MAGEB10 RP11-543P15.1 RP11-386M24.4 AC136289.1 USP12PY CTD-2207O23.10 RPS4XP13 AC068044.1 AC004980.10 S100A11P1 RP11-355K23B.1 CTD-2555K7.3 KRT18P47 MTND4P22 PSMD7P1 RP11-486O13.3 POM121L8P RP11-753B7.2 KRT18P36 RP11-1134I14.4 ICE2P2 UBE2V1P2
AC105339.1 ABHD17AP4 RP11-302B13.5 TSPAN19 HS6ST1P1 PROK1 RP11-775J23.2 HNRNPCP3 RP11-460N20.7 RP11-356C4.6 RP13-228J13.8 UBQLN4P1 CTD-3035D6.1 RP11-446E9.1 ATP5MC2P4 RP11-172F4.2 SLC16A6P1 SUCLG2P2 BMS1P9 GGNBP1 SIRPAP1 CMTM5 AC111200.2 HNRNPKP4 SH3GL1P2
BEND3P2 AC115617.2 RP1-13D10.3 PCDHGB8P BTNL8 OLIG1 OLA1P2 RP11-350J20.9 C11orf42 SEC14L4 SP3P IGLC5 AL049794.1 TAS2R13 RP11-390M11.1 ADGRE3 RP5-979D14.1 C19orf73 RP11-56B16.1 CTD-3148I10.9 FANCD2OS RPL12P11 CDKL4 AC006014.7 ENPP7P11
AGBL1 RPL3L PTGES3L NDST4 ACP4 SC22CB-1E7.1 DACH2 CTD-2014B16.2 DAND5 EGLN1P1 UNC5A RP11-266L9.1 HCN1 ITLN1 FAM227B CHRNB4 RP11-737O24.3 SLC34A3 SNHG28 KCNH5 C8orf34 CDC20B AP4S1 SLC36A3 RP11-673D15.8
SAMD5 PEAK3 KBTBD12 AP000295.9 RP11-820K3.3 LGI1 RGPD4 RP11-51L5.5 NIM1K TREH AC112497.1 ANKRD36BP1 IPO7P1 FAM178B ODAPH RP5-837I24.1 MYOZ3 CTD-3006G17.2 NUTM2E RAD51L3-RFFL TADA2A MDS2 GP5 SERBP1P1 HOATZ
GCLC PANX2 ZP3 CYP1A2 RP11-153M7.3 LLPH CRISP3 RP11-628J14.1 BCL2L14 TPTE2P6 NKX3-2 SCN2B AC006946.12 CLEC4D OTUD6A SLED1 SLC24A4 VENTXP4 GPR35 CTD-2021A8.3 SEPTIN14 ZNF724 BMS1P11 CDH18 OTOG
OBSCN-AS1 CCDC40 AC083899.1 CLEC4E TAF1A BANF1P3 SLC6A17 MAK ZNF429 TMEM17 BEST1 TVP23A CALM2P2 CRLF2 SPSB2 TAS2R43 HSP90AA4P PADI4 NELFCD ST20-MTHFS SLC37A2 NHLRC4 GLIPR1L2 CLEC4F RP5-961K14.2
CFAP119 RP11-169L17.3 AC026248.1 ZNF99 AC004386.4 BSN RP1L1 BLOC1S3 PPT2-EGFL8 CHUK RP11-77K12.1 MAP2K4 P2RX6 SLC2A14 C10orf105 ISLR2 TNXA CLDN16 TLCD3B PGLYRP1 CYP21A1P CIART DLG2 ZNF79 RFTN2
APOF CYP2D7 MIR1915HG FERP1 RP4-673D20.3 KCTD19 FUT1 CD300LB ABHD1 ARPC3P5 TMEM121 PHYH CABP4 ACSM6 LGMNP1 CASTOR3P DNAJC30 SLC30A10 TCF23 SLC29A4 TRPV4 ASPHD2 FNBP1P1 LOXL1 CLCN3P1
ENKD1 MTO1 COX18 C2orf76 AC005822.1 SLC43A2 MAPK13 RP11-174O3.3 CREG2 TXNL4A CENPUP2 KLHL35 ZRANB3 PCDHB15 RP11-1305N21.3 CCDC34 FBXL18 CYB561D1 FOLR3 DZIP1L SLC9A4 ZNF575 BCRP2 C2orf15 LRRC74B
PROB1 TRPM2 CASP16P TMEM105 DLK2 CCDC134 SLC52A1 AC004951.5 JAK2 CYP3A43 ACTL10 MEGF9 ZNF565 ACTR3B B3GNT8 GCSAML AP006285.1 AP006285.2 SUPT3H DNAJB12 TSGA10 CEP104 SPRYD7 HCG4P7 CSF2RA
RP4-701O16.5 KLHL27 PM20D1 RBM14-RBM4 IFT81 AP003068.18 ZFAND6 HYCC2 NEURL2 ADRA1D RP11-34P13.15 NATD1 OLAH C1DP1 ANKUB1 MYH3 GCM1 NANOS1 RBM43 RP11-613M10.8 ADGRD2 NCMAP ZNF630 HMMR PCBD2
